Phenotype: Fused sternal ossification centers
Species: Homo sapiens
Database: Human Phenotype Ontology gene annotations
Identifier: HP:0006643
Synonyms: Fused sternal ossification centres
Parent terms: is a Abnormal sternal ossification

Genes with this phenotype in their diseases (1):
- CD96 (CD96 molecule): C syndrome (OMIM:211750)
